# homologous chromosome segregation

Organism: Mus musculus
Source: Gene Ontology annotations
Aspect: biological process
Evidence codes: IBA biological aspect of ancestor; IDA direct assay; IMP mutant phenotype

The cell cycle process in which replicated homologous chromosomes are organized and then physically separated and apportioned to two sets during the first division of the meiotic cell cycle. Each replicated chromosome, composed of two sister chromatids, aligns at the cell equator, paired with its homologous partner; this pairing off, referred to as synapsis, permits genetic recombination. One homolog (both sister chromatids) of each morphologic type goes into each of the resulting chromosome sets.

Genes annotated directly (9):
- Espl1 (extra spindle pole bodies 1, separase): acts upstream of or within, IMP PMID:14561405
- Haspin (histone H3 associated protein kinase): involved in, IMP (occurs in oocyte) PMID:25645018
- Meikin (meiotic kinetochore factor): acts upstream of or within, IMP (occurs in oocyte) PMID:25533956 | involved in, IBA
- Mlh1 (mutL homolog 1): acts upstream of or within, IMP (occurs in spermatocyte) PMID:25533956; IMP (occurs in oocyte) PMID:25533956
- Plk1 (polo like kinase 1): acts upstream of or within, IMP PMID:25533956
- Pttg1 (pituitary tumor-transforming gene 1): acts upstream of or within, IDA PMID:14561405 | involved in, IBA
- Sgo1 (shugoshin 1): involved in, IBA
- Sgo2a (shugoshin 2A): involved in, IBA
- Sgo2b (shugoshin 2B): involved in, IBA

Further genes annotated to more specific terms (73):
- Meioc (meiosis specific with coiled-coil domain)
- Atm (ataxia telangiectasia mutated)
- Psmc3ip (proteasome (prosome, macropain) 26S subunit, ATPase 3, interacting protein)
- Spata22 (spermatogenesis associated 22)
- Zwint (ZW10 interactor)
- Ccnb1ip1 (cyclin B1 interacting protein 1)
- Hormad1 (HORMA domain containing 1)
- Mael (maelstrom spermatogenic transposon silencer)
- 1700028K03Rik (RIKEN cDNA 1700028K03 gene)
- Rnf212 (ring finger protein 212)
- Syde1 (synapse defective 1, Rho GTPase, homolog 1 (C. elegans))
- Msh5 (mutS homolog 5)
- 4930447C04Rik (RIKEN cDNA 4930447C04 gene)
- Brca2 (breast cancer 2, early onset)
- Hormad2 (HORMA domain containing 2)
- Fmn2 (formin 2)
- Shoc1 (shortage in chiasmata 1)
- Sycp3 (synaptonemal complex protein 3)
- Spo11 (SPO11 initiator of meiotic double stranded breaks)
- Syce2 (synaptonemal complex central element protein 2)
- Cpeb1 (cytoplasmic polyadenylation element binding protein 1)
- Sycp1 (synaptonemal complex protein 1)
- Morc2b (microrchidia 2B)
- Bend2 (BEN domain containing 2)
- Stag3 (STAG3 cohesin complex component)
- Gcna (germ cell nuclear acidic protein)
- Wapl (WAPL cohesin release factor)
- Spdya (speedy/RINGO cell cycle regulator family, member A)
- Iho1 (interactor of HORMAD1 1)
- Ago4 (argonaute RISC catalytic subunit 4)
- Tex15 (testis expressed gene 15 meiosis and synapsis associated)
- Mei1 (meiotic double-stranded break formation protein 1)
- Spidr (scaffolding protein involved in DNA repair)
- Terb2 (telomere repeat binding bouquet formation protein 2)
- Trip13 (thyroid hormone receptor interactor 13)
- Ndc1 (NDC1 transmembrane nucleoporin)
- Rnf212b (ring finger protein 212B)
- Kash5 (KASH domain containing 5)
- Mei4 (meiotic double-stranded break formation protein 4)
- Bag6 (BCL2-associated athanogene 6)
- Ehmt2 (euchromatic histone lysine N-methyltransferase 2)
- Skp1 (S-phase kinase-associated protein 1)
- Tex12 (testis expressed 12)
- Ccne1 (cyclin E1)
- Syce3 (synaptonemal complex central element protein 3)
- Syce1 (synaptonemal complex central element protein 1)
- Sirt7 (sirtuin 7)
- Dnmt3c (DNA methyltransferase 3C)
- Mnd1 (meiotic nuclear divisions 1)
- Zcwpw1 (zinc finger, CW type with PWWP domain 1)
- Terf1 (telomeric repeat binding factor 1)
- Cep63 (centrosomal protein 63)
- Meiob (meiosis specific with OB domains)
- Ube2b (ubiquitin-conjugating enzyme E2B)
- Brip1 (BRCA1 interacting protein C-terminal helicase 1)
- Terb1 (telomere repeat binding bouquet formation protein 1)
- Rec8 (REC8 meiotic recombination protein)
- Fancd2 (Fanconi anemia, complementation group D2)
- Tex19.1 (testis expressed gene 19.1)
- Majin (membrane anchored junction protein)
- Mlh3 (mutL homolog 3)
- Sun1 (Sad1 and UNC84 domain containing 1)
- Mre11a (MRE11A homolog A, double strand break repair nuclease)
- Dmc1 (DNA meiotic recombinase 1)
- Ankrd31 (ankyrin repeat domain 31)
- Rad21l (RAD21-like (S. pombe))
- Mcmdc2 (minichromosome maintenance domain containing 2)
- Syce1l (synaptonemal complex central element protein 1 like)
- Fbxo47 (F-box protein 47)
- Tex11 (testis expressed gene 11)
- Msh4 (mutS homolog 4)
- Ccne2 (cyclin E2)
- Prdm9 (PR domain containing 9)

Identifier: GO:0045143
Synonyms: meiosis I, chromosome segregation
Parent terms: is a meiotic chromosome segregation; part of meiosis I
Child terms with annotated genes: homologous chromosome pairing at meiosis (66); meiotic metaphase I homologous chromosome alignment (3); homologous chromosome movement towards spindle pole in meiosis I anaphase (1); chromosome localization to nuclear envelope involved in homologous chromosome segregation (15)
